# iron ion transport

Organism: Pseudomonas aeruginosa PAO1
Source: Gene Ontology annotations
Aspect: biological process
Evidence codes: IDA direct assay; IEA electronic annotation; IMP mutant phenotype

The directed movement of iron (Fe) ions into, out of or within a cell, or between cells, by means of some agent such as a transporter or pore.

Genes annotated directly (4):
- bfrA (bacterioferritin): involved in, IDA PMID:21574546; IEA
- PA4514 (iron transport outer membrane receptor): involved in, IMP PMID:33350053
- pirA (outer membrane receptor FepA): involved in, IMP PMID:33350053
- bfrB (bacterioferritin): involved in, IDA PMID:19575528; IEA

Genes annotated directly: involved in, IEA (5):
PA3538 PA4709 PA4880 PA4358 PA2452

Further genes annotated to more specific terms (44):
PA2911 ccmB ccmF PA2033 fiuA tonB2 tonB femI PA3268 foxA fpvA pfeA fepC PA1302 PA1922 ccmC fecA fepD phuR PA4675 oprC femA fepG PA2914 ccmA
PA0781 PA0434 hasR PA1365 PA4897 fptA PA1478 PA4156 PA3963 PA4837 PA0809 PA2289 PA5248 PA1322 PA4707 PA1613 fpvB PA0151 fepB

Identifier: GO:0006826
Synonyms: iron transport
Parent terms: is a transition metal ion transport
Child terms with annotated genes: iron import into cell (38); iron ion transmembrane transport (6); iron coordination entity transport (43)
